Gene list: ncor2
Species: Homo sapiens
Database: Harmonizome dataset GeneRIF Biological Term Annotations
Description: nuclear receptor corepressor 2. This gene encodes a nuclear receptor co-repressor that mediates transcriptional silencing of certain target genes. The encoded protein is a member of a family of thyroid hormone- and retinoic acid receptor-associated co-repressors. This protein acts as part of a multisubunit complex which includes histone deacetylases to modify chromatin structure that prevents basal transcriptional activity of target genes. Aberrant expression of this gene is associated with certain cancers. Alternate splicing results in multiple transcript variants encoding different isoforms.[provided by RefSeq, Apr 2011] (NCBI Entrez Gene Database, 9612)
Set type: biological term
Association: gene-biological term associations from literature-supported statements describing functions of genes
Measurement: association by literature curation

Genes (6):
CITED2 HDAC3 IDH1 MIR10A MIR10B NCOR2
